Relations of Homo sapiens KRTAP5-11 in curated interaction databases, through Pathway Commons

KRTAP5-11 interacts with CATSPER1 (IntAct/BioGRID) [PMID 32296183]; CRCT1 (IntAct/BioGRID) [PMID 32296183]; CREB5 (IntAct/BioGRID) [PMID 32296183]; CYSRT1 (IntAct/BioGRID) [PMID 32296183]; FAM76B (IntAct/BioGRID) [PMID 32296183]; GLRX3 (IntAct/BioGRID) [PMID 32296183]; GORASP2 (IntAct/BioGRID) [PMID 32296183]; HOXA1 (IntAct/BioGRID) [PMID 32296183]; KRTAP1-1 (IntAct/BioGRID) [PMID 32296183]; KRTAP1-3 (IntAct/BioGRID) [PMID 32296183]; KRTAP1-5 (IntAct/BioGRID) [PMID 32296183]; KRTAP10-6 (IntAct/BioGRID) [PMID 32296183]; KRTAP10-7 (IntAct/BioGRID) [PMID 32296183]; KRTAP10-8 (IntAct/BioGRID) [PMID 32296183]; KRTAP10-9 (IntAct/BioGRID) [PMID 32296183]; KRTAP11-1 (IntAct/BioGRID) [PMID 32296183]; KRTAP13-3 (IntAct/BioGRID) [PMID 32296183]; KRTAP15-1 (IntAct/BioGRID) [PMID 32296183]; KRTAP17-1 (IntAct/BioGRID) [PMID 32296183]; KRTAP2-3 (BioGRID) [PMID 32296183]; KRTAP2-4 (IntAct/BioGRID) [PMID 32296183]; KRTAP4-4 (IntAct/BioGRID) [PMID 32296183]; KRTAP5-7 (IntAct/BioGRID) [PMID 32296183]; KRTAP5-9 (IntAct/BioGRID) [PMID 32296183]; KRTAP9-2 (IntAct/BioGRID) [PMID 32296183].
KRTAP5-11 interacts with KRTAP9-3 (IntAct/BioGRID) [PMID 32296183]; KRTAP9-8 (IntAct/BioGRID) [PMID 32296183]; LCE1A (IntAct/BioGRID) [PMID 32296183]; LCE1B (IntAct/BioGRID) [PMID 32296183]; LCE1C (IntAct/BioGRID) [PMID 32296183]; LCE1D (IntAct/BioGRID) [PMID 32296183]; LCE1E (IntAct/BioGRID) [PMID 32296183]; LCE1F (IntAct/BioGRID) [PMID 32296183]; LCE2C (IntAct/BioGRID) [PMID 32296183]; LCE3A (IntAct/BioGRID) [PMID 32296183]; LCE3B (IntAct/BioGRID) [PMID 32296183]; LCE3C (IntAct/BioGRID) [PMID 32296183]; LCE3E (IntAct/BioGRID) [PMID 32296183]; LCE4A (IntAct/BioGRID) [PMID 32296183]; LCE5A (IntAct/BioGRID) [PMID 32296183]; LELP1 (IntAct/BioGRID) [PMID 32296183]; MEOX2 (BioGRID) [PMID 32296183]; NBPF19 (BioGRID) [PMID 32296183]; NECTIN3 (IntAct/BioGRID) [PMID 32296183]; NOTCH2NLA (BioGRID) [PMID 32296183]; NOTCH2NLC (IntAct) [PMID 32296183]; NR4A3 (IntAct/BioGRID) [PMID 32296183]; NUFIP2 (IntAct/BioGRID) [PMID 32296183]; OTX1 (IntAct/BioGRID) [PMID 32296183]; POU4F2 (IntAct/BioGRID) [PMID 32296183].
KRTAP5-11 interacts with RGS17 (IntAct/BioGRID) [PMID 32296183]; RGS20 (IntAct/BioGRID) [PMID 32296183]; SH3GLB2 (IntAct/BioGRID) [PMID 32296183]; SMCP (IntAct/BioGRID) [PMID 32296183]; SPRY4 (IntAct/BioGRID) [PMID 32296183]; TMEM190 (IntAct/BioGRID) [PMID 32296183]; TRIM42 (IntAct/BioGRID) [PMID 32296183]; VASN (IntAct/BioGRID) [PMID 32296183]; VGLL3 (IntAct/BioGRID) [PMID 32296183].